tRNA metabolic process
Pseudomonas aeruginosa PAO1, Gene Ontology annotations

The chemical reactions and pathways involving tRNA, transfer RNA, a class of relatively small RNA molecules responsible for mediating the insertion of amino acids into the sequence of nascent polypeptide chains during protein synthesis. Transfer RNA is characterized by the presence of many unusual minor bases, the function of which has not been completely established.

Identifier: GO:0006399
Synonyms: tRNA metabolism
Parent terms: is a RNA metabolic process
Child terms with annotated genes: tRNA processing (62); tRNA decay (1); tRNA aminoacylation (27); aminoacyl-tRNA metabolism involved in translational fidelity (12)
Aspect: biological process
Evidence codes: IBA biological aspect of ancestor

Genes annotated directly (1):
- PA5079 (D-tyrosyl-tRNA(Tyr) deacylase): involved in, IBA

Further genes annotated to more specific terms (93):
alaS, argS, aspS, cca, cysS, fmt, gatB, gatC, gcp, gidA, glnS, gltX, glyQ, glyS, hisS, ileS, leuS, lysS, metG, miaA, PA0022, PA0054, PA0344, PA0774, PA0775,
PA0858, PA0916, PA0975, PA0976, PA1164, PA1192, PA1357, PA1424, PA1564, PA1643, PA1790, PA1841, PA2106, PA2301, PA2605, PA2606, PA2607, PA2608, PA2666, PA2795, PA2806, PA3129, PA3456, PA3580, PA3606,
PA3626, PA3638, PA3685, PA3767, PA3806, PA3817, PA3980, PA4724, PA4790, PA4852, PA4939, PA4948, PA4950, PA5127, PA5346, PA5440, PA5471, PA5567, pcnB, pheS, pheT, proS, queA, rnd, rne,
rnpA, rph, selA, selD, serS, tgt, thiI, thrS, trmA, trmB, trmD, trmU, trpS, truA, truB, tyrS1, tyrS2, valS
